Pwp2p-containing subcomplex of 90S preribosome
Homo sapiens, Gene Ontology annotations

A protein complex that forms a subcomplex of the 90S preribosome and can interact directly with the 5' External Transcribed Spacer (ETS) of the full length pre-rRNA transcript. In S. cerevisiae, it sediments at 25-30 S and is composed of Pwp2p, Dip2p, Utp21p, Utp13p, Utp18p, and Utp6p.

Identifier: GO:0034388
Synonyms: 25-30 S subcomplex of 90S preribosome; UTP-B complex
Parent terms: is a nuclear protein-containing complex; part of nucleolus; part of 90S preribosome
Aspect: cellular component
Evidence codes: IBA biological aspect of ancestor; NAS non-traceable author statement

Genes annotated directly (6):
- PWP2 (PWP2 small subunit processome component): part of, NAS PMID:35441050; IBA
- TBL3 (transducin beta like 3): part of, NAS PMID:35441050
- UTP18 (UTP18 small subunit processome component): part of, NAS PMID:35441050; IBA
- UTP6 (UTP6 small subunit processome component): part of, NAS PMID:35441050; IBA
- WDR3 (WD repeat domain 3): part of, NAS PMID:35441050; IBA
- WDR36 (WD repeat domain 36): part of, NAS PMID:35441050; IBA
